pharynx
Homo sapiens, Harmonizome dataset TISSUES Curated Tissue Protein Expression Evidence Scores

The part of the vertebrate alimentary canal between the cavity of the mouth and the esophagus. The pharynx of Nematodes is an efficient pump and forces food into the intestines. (BRENDA Tissue and Enzyme Source Ontology, BTO_0001049)

Set type: tissue
Association: protein-tissue associations by integrating evidence from manual literature curation
Measurement: association by literature curation

Genes (10):
- NEK2 (NIMA related kinase 2)
- MYL12B (myosin light chain 12B)
- CHD9 (chromodomain helicase DNA binding protein 9)
- NICN1 (nicolin 1, tubulin polyglutamylase complex subunit)
- CFAP45 (cilia and flagella associated protein 45)
- ZNG1A (Zn regulated GTPase metalloprotein activator 1A)
- ARHGAP44 (Rho GTPase activating protein 44)
- SNTN (sentan, cilia apical structure protein)
- CCDC136 (coiled-coil domain containing 136)
- FBXO30 (F-box protein 30)
